Compound: SB-223133
Species: Homo sapiens
Database: DSigDB
Evidence: kinase inhibitor profiling, GSK panel

Targets (2):
- CSNK1A1 (casein kinase 1 alpha 1): 9.93% of control activity at 1uM
- MAPK14 (mitogen-activated protein kinase 14): 7.48% of control activity at 1uM
